# GABA catabolic process

Organism: Mus musculus
Source: Gene Ontology annotations
Aspect: biological process
Evidence codes: IBA biological aspect of ancestor; IEA electronic annotation; ISO sequence orthology; ISS sequence or structural similarity

The chemical reactions and pathways resulting in the breakdown of gamma-aminobutyric acid (GABA).

Genes annotated directly (2):
- Abat (4-aminobutyrate aminotransferase): involved in, IBA
- Aldh5a1 (aldhehyde dehydrogenase family 5, subfamily A1): involved in, IEA; ISS; IBA; ISO

Identifier: GO:0009450
Synonyms: 4-aminobutanoate catabolic process; 4-aminobutanoate catabolism; 4-aminobutyrate catabolic process; 4-aminobutyrate catabolism; GABA catabolism; gamma-aminobutyric acid breakdown
Parent terms: is a amino acid catabolic process; is a non-proteinogenic amino acid catabolic process
